BATF3 (basic leucine zipper ATF-like transcription factor 3)
Homo sapiens, ChEA3 tissue library, cervix

Content: genes co-expressed with the factor in samples of this tissue

Co-expressed genes (300):
DTHD1, HNRNPCP1, S100A7A, TLK2P1, ACADL, LAIR2, CA1, ZNF812P, IL2, HMGCS2, RP11-476B13.2, IQCF1, APOBR, RP11-397E7.4, NRBF2P4, TNFRSF10C, REG4, SNRPD2P1, RPS17P2, SLC25A5P2, AQP8, OSCP1, RP11-1099M24.7, NRBF2P3, NACAP7,
PDCD5P1, GUCA2A, NDUFA5P12, ABC7-481722F1.1, RP11-163O19.10, ST13P18, RP11-665E10.1, ELOCP14, ELOCP7, HLA-DRB8, LRRIQ4, REG1A, PPP1R2C, BOLA2P1, RPL17P3, MRPS21P1, AQP7P2, AC010492.2, ERC2, ADGRG5, MRPS33P2, CCL17, GPA33, RPL5P4, SLC17A4,
RPL12P25, FABP1, IL22, RP3-525L6.2, PKD2L1, ACTN2, TLDC2, IGSF11, AKR1B10P2, RP13-228J13.6, MTND4LP30, RP11-432B6.3, EEF1A1P8, APOOL, ZMAT1, APOA4, HEPACAM2, ZNF815P, SETP5, FGF22, CTD-2015H6.2, DPRXP4, TH, RP11-621K7.1, RP11-364M6.1,
PRRG3, PRDM9, TAGLN2P1, SPRR2D, TMPRSS13, C3orf49, SLC25A41, PLAAT3, RP11-305M3.2, PDCD6IPP1, GZMA, HS3ST1, HTR1DP1, RP11-435F13.2, MTND6P9, RP11-709A23.2, TRBC1, RP5-966M1.7, PRPSAP1, RP4-706A16.3, TMEM121B, PTPRN2, GALNT13, TMEM216, RNF113A,
RP11-162G10.1, AOC1, TMEM255A, RPS26P35, ISCA1P1, CCDC197, PMS2P9, PTRHD1, ACYP1, ORM1, RP11-635N19.2, NAP1L6P, AC009950.1, RP11-462B18.1, NDUFA7, DMBT1L1, CAPN8, SLC9A7P1, NCALD, GPM6A, CD1A, TBX21, TMEM179B, RPL15P18, HSP90AA5P,
RP11-229M1.2, RPL15P2, JMJD7, GRAMD2A, ZNF467, CRIPTO3, MRPL27, ZNF222, CXCR2P1, SNRNP27, RP11-615I16.1, HMGB1P24, ADORA2A, SPINK5, XAGE1B, TBC1D3I, RPS24P13, CD2, RP5-1056L3.3, LPAR5, GPR171, BID, TIGIT, TMIGD3, PNKD,
ISLR2, SULT1C4, IGHVII-20-3, RP11-9D8.1, NHP2, RPS6P25, AKR7A2, RP3-476K8.4, MRPL21, NDUFB4, FUT6, PCDH15, ICOS, UBXN1, RPL21P112, RPL19P11, WDR83OS, RPL36AP13, RP11-340I6.6, NFE2, PLCD1, ACER1, CTD-2301A4.3, RFXANK, RPL23AP48,
UBIAD1, SDHAF3, RP11-69L16.5, FASLG, STX8, KIF9, ADAM1B, ELOB, DEFA1, ANKRD30BP2, SLAMF6, SUSD5, MPPED2, CHRNA6, RP4-597J3.1, CPXM2, IL17A, C1QTNF2, RP11-536C10.1, LEPROTL1, RPL23AP43, NELL2, FAM229B, TALDO1, RP11-687F6.4,
RPL7P31, FBXW12, SV2C, COX6B1, RPF2P1, LSM10, RD3, MSRB2, FIBP, ITM2A, ATP6V1F, PCGF1, HSPB9, SYNJ1, LAMTOR4, SPRR3, RPL21P18, ZNF155, CARD17P, ERG28, PSMC3IP, SLC25A13, RP11-694O4.1, TERF2, SIRPG,
MGST3, POP5, NDUFS5, PFDN2, ABCD2, TOMM6, RP13-130D24.1, RP11-80H18.3, RP11-475C16.1, CCR6, NDUFAF4, MRPL17, RP11-45P15.2, RWDD1, ECH1, MTCO1P14, MYD88, DPY30, GMFB, ZNF302, UBD, ALKBH7, IGSF1, RP4-635E18.9, SPRTN,
CD1B, SNRPD2, AC008565.1, SNRPD3, SAMM50, SNU13, MRPL40, RP11-118F2.2, ADIPOR1, AC013404.1, BRCC3, MED11, RIDA, EIF3K, CTC-484M2.1, CTB-47B8.1, PCDHGA1, MAGEA11, RPS5P2, TMA16, TBCA, ATP5MC3, GATD3, TASP1, RPL21P44,
TDP2, CTD-3193K9.1, TLR5, NDUFC2, RPL21P127, MRPS21, RPL35, XKR6, RPS15AP40, RP11-153I24.5, SUPT4H1, RP11-106M7.4, NSMCE1, CHLSN, HINT2, MRPL18, ZNF366, CHMP2A, UQCR11, CCDC126, ALAS1, PRF1, AC110926.4, IL18RAP, HIGD2A
